Relations of Homo sapiens ASTE1 in curated interaction databases, through Pathway Commons

ASTE1 interacts with CCDC85A (BioGRID) [PMID 33961781]; CDC42 (IntAct/BioGRID) [PMID 26496610]; CDK2 (IntAct/BioGRID) [PMID 26496610]; EPS8L2 (IntAct/BioGRID) [PMID 28514442, 33961781]; GAR1 (IntAct/BioGRID) [PMID 26496610]; GOLT1B (IntAct/BioGRID) [PMID 26496610]; HECW2 (BioGRID) [PMID 24163370]; KIF20B (IntAct/BioGRID) [PMID 26496610]; MYH11 (IntAct/BioGRID) [PMID 26496610]; NABP1 (IntAct/BioGRID) [PMID 26496610]; TMEM248 (IntAct/BioGRID) [PMID 26496610]; USP47 (IntAct/BioGRID) [PMID 28514442, 33961781]; XRCC4 (IntAct/BioGRID) [PMID 25416956]; ZNF692 (IntAct/BioGRID) [PMID 28514442, 33961781]; ZWINT (IntAct/BioGRID) [PMID 26496610].